Organism: Schizosaccharomyces pombe
Source: Gene Ontology annotations
Aspect: molecular function
Evidence codes: IBA biological aspect of ancestor

Genes annotated directly (1):
- atg7: enables, IBA

GO term: Atg12 activating enzyme activity
Catalysis of the activation of the small ubiquitin-related modifier APG12, through the formation of an ATP-dependent high-energy thiolester bond.
Identifier: GO:0019778
Parent terms: is a ubiquitin-like modifier activating enzyme activity
